Gene set: PMC6208373 F7
Species: Homo sapiens
Database: Enrichr library PFOCR Pathways 2023
Study: PMC6208373
Set type: genes read from a pathway figure of a published paper
Resource: https://pfocr.wikipathways.org/

Genes (20):
- IRAK1 (interleukin 1 receptor associated kinase 1)
- TIRAP (TIR domain containing adaptor protein)
- IRF3 (interferon regulatory factor 3)
- IL6 (interleukin 6)
- TLR9 (toll like receptor 9)
- FADD (Fas associated via death domain)
- TLR1 (toll like receptor 1)
- TAB2 (TGF-beta activated kinase 1 (MAP3K7) binding protein 2)
- TLR2 (toll like receptor 2)
- CD14 (CD14 molecule)
- TBK1 (TANK binding kinase 1)
- PDC (phosducin)
- TRAF3 (TNF receptor associated factor 3)
- IRF7 (interferon regulatory factor 7)
- TNF (tumor necrosis factor)
- PIGA (phosphatidylinositol glycan anchor biosynthesis class A)
- RAC1 (Rac family small GTPase 1)
- CTSK (cathepsin K)
- TOLLIP (toll interacting protein)
- STAT1 (signal transducer and activator of transcription 1)
